meiotic spindle checkpoint signaling
Rattus norvegicus, Gene Ontology annotations

A signal transduction process that contributes to a cell cycle checkpoint that delays the metaphase/anaphase transition of a meiotic nuclear division until the spindle is correctly assembled and that the chromosomes are attached to the spindle.

Identifier: GO:0044779
Synonyms: intracellular signal transduction involved in meiotic spindle checkpoint; intracellular signal transduction pathway involved in meiotic spindle checkpoint; intracellular signaling cascade involved in meiotic spindle checkpoint; intracellular signaling pathway involved in meiotic spindle checkpoint; meiotic spindle checkpoint
Parent terms: is a spindle checkpoint signaling; is a meiotic cell cycle checkpoint signaling; is a negative regulation of metaphase/anaphase transition of meiotic cell cycle
Child terms with annotated genes: meiotic spindle assembly checkpoint signaling (1)
Aspect: biological process
Evidence codes: IEA electronic annotation; ISO sequence orthology

Genes annotated directly (1):
- Chfr (checkpoint with forkhead and ring finger domains): involved in, IEA; ISO

Further genes annotated to more specific terms (1):
- Ttk (Ttk protein kinase)
